Organism: Homo sapiens
Source: GenCC gene-disease validity submissions

Genes (1):
- CNGA3 (cyclic nucleotide gated channel subunit alpha 3): definitive (autosomal recessive, ClinGen) PMID:9662398 PMID:17693388

Disease: CNGA3-related retinopathy
Identifier: MONDO:0800102
